Cell type: CD4+ T Cell, spleen
Species: Homo sapiens
Database: Human Reference Atlas ASCT+B tables
Located in: Inner PALS; Outer PALS
Organ: spleen
References: https://doi.org/10.1126/sciimmunol.aau6085; https://doi.org/10.1186/s13059-019-1906-x

Gene markers (3):
- CD3+
- CD4-
- CD8a+

Protein markers (3):
CD8-, CD4+, CD3+
